Organism: Mus musculus
Source: Enrichr library CellMarker 2024
Set type: marker genes of a cell type
Resource: http://bio-bigdata.hrbmu.edu.cn/CellMarker/

Genes (23):
- Hopx (HOP homeobox)
- Rasl11a (RAS-like, family 11, member A)
- Lama4 (laminin, alpha 4)
- Capn5 (calpain 5)
- Kcnk13 (potassium channel, subfamily K, member 13)
- Foxred2 (FAD-dependent oxidoreductase domain containing 2)
- Cel (carboxyl ester lipase)
- Cdh22 (cadherin 22)
- Hpse (heparanase)
- Slc30a3 (solute carrier family 30 (zinc transporter), member 3)
- Reln (reelin)
- Snx8 (sorting nexin 8)
- Atp2b4 (ATPase, Ca++ transporting, plasma membrane 4)
- Tunar (Tcl1 upstream neural differentiation associated RNA)
- Hdac4 (histone deacetylase 4)
- Unc13c (unc-13 homolog C)
- Ano3 (anoctamin 3)
- Sgcd (sarcoglycan, delta (dystrophin-associated glycoprotein))
- Timp3 (tissue inhibitor of metalloproteinase 3)
- Sirt4 (sirtuin 4)
- Il34 (interleukin 34)
- Cdh20 (cadherin 20)
- Zdhhc18 (zinc finger, DHHC domain containing 18)

Set: Martinotti Cell Brain Mouse
